response to zinc ion
Pseudomonas aeruginosa PAO1, Gene Ontology annotations

Any process that results in a change in state or activity of a cell or an organism (in terms of movement, secretion, enzyme production, gene expression, etc.) as a result of a zinc ion stimulus.

Identifier: GO:0010043
Synonyms: response to zinc
Parent terms: is a response to metal ion
Child terms with annotated genes: cellular response to zinc ion (2)
Aspect: biological process
Evidence codes: IBA biological aspect of ancestor; IMP mutant phenotype

Genes annotated directly (3):
- PA5498 (adhesin): involved in, IMP PMID:24086521
- znuB (zinc ABC transporter permease): involved in, IMP PMID:24086521
- znuC (zinc transporter ZnuC): involved in, IMP PMID:24086521; IBA

Further genes annotated to more specific terms (2):
- np20 (transcriptional regulator)
- sss (site-specific tyrosine recombinase XerC)
